Organism: Gallus gallus
Source: Gene Ontology annotations
Aspect: biological process
Evidence codes: IEA electronic annotation

Genes annotated directly (1):
- JAM3 (junctional adhesion molecule 3): involved in, IEA

GO term: negative regulation of integrin activation
Any process that stops, prevents, or reduces the frequency, rate, or extent of integrin activation.
Identifier: GO:0033624
Synonyms: negative regulation of integrin complex activation
Parent terms: is a negative regulation of protein-containing complex assembly; is a regulation of integrin activation
Regulates: negatively regulates integrin activation
